Organism: Pseudomonas aeruginosa PAO1
Source: Gene Ontology annotations
Aspect: molecular function
Evidence codes: IBA biological aspect of ancestor; IEA electronic annotation

Genes annotated directly (1):
- PA5021 (sodium/hydrogen antiporter): enables, IEA; IBA

Genes annotated directly: enables, IBA (5):
kefB nhaP PA2135 PA3660 PA3739

GO term: potassium:proton antiporter activity
Enables the transfer of a solute or solutes from one side of a membrane to the other according to the reaction: K+(in) + H+(out) = K+(out) + H+(in).
Identifier: GO:0015386
Synonyms: potassium:hydrogen antiporter activity
Parent terms: is a solute:potassium antiporter activity; is a metal cation:proton antiporter activity
